Organism: Homo sapiens
Source: Enrichr library Elsevier Pathway Collection
Set type: genes taking part in a curated pathway
Resource: http://www.transgene.ru/disease-pathways/

Genes (11):
AXIN1, CCND1, CTNNB1, DVL1, FRAT1, GSK3B, LEF1, LRP5, LRP6, MYC, TCF4

Set: WNT Canonical Signaling in Mantle Cell Lymphoma
